GO term: negative regulation of phospholipid biosynthetic process
Species: Homo sapiens
Database: Gene Ontology annotations
Description: Any process that stops, prevents, or reduces the frequency, rate or extent of the chemical reactions and pathways resulting in the formation of phospholipids.
Identifier: GO:0071072
Synonyms: down regulation of phospholipid biosynthetic process; down-regulation of phospholipid biosynthetic process; downregulation of phospholipid biosynthetic process; negative regulation of phospholipid anabolism; negative regulation of phospholipid biosynthesis; negative regulation of phospholipid formation
Parent terms: is a negative regulation of lipid biosynthetic process; is a regulation of phospholipid biosynthetic process; is a negative regulation of phospholipid metabolic process
Regulates: negatively regulates phospholipid biosynthetic process
Child terms with annotated genes: negative regulation of phosphatidylinositol biosynthetic process (2); negative regulation of phosphatidic acid biosynthetic process (1)
Aspect: biological process
Evidence codes: IDA direct assay

Genes annotated directly (2):
- MIR30C1 (microRNA 30c-1): acts upstream of, IDA (occurs in liver) PMID:23749231
- ABCA2 (ATP binding cassette subfamily A member 2): involved in, IDA (occurs in neuron; has output sphingomyelin) PMID:24201375

Further genes annotated to more specific terms (3):
LPIN1, PDGFA, PDGFB
